urate metabolic process (GO:0046415)
Mus musculus, miEAA, GO Annotations indirect mature

microRNAs (21):
mmu-miR-1903 mmu-miR-1b-5p mmu-miR-466e-3p mmu-miR-466m-3p mmu-miR-137-3p mmu-miR-664-3p mmu-miR-467g mmu-miR-1298-5p mmu-miR-466f-3p mmu-miR-297b-3p mmu-miR-466c-3p mmu-miR-34a-5p mmu-miR-5129-5p mmu-miR-491-5p mmu-miR-466d-3p mmu-miR-466a-3p mmu-miR-466o-3p mmu-miR-466b-3p mmu-miR-34b-5p mmu-miR-207 mmu-miR-466p-3p
